Organism: Homo sapiens
Source: miEAA, NPInter mature

microRNAs (36):
- hsa-miR-1253
- hsa-miR-1265
- hsa-miR-1323
- hsa-miR-137-3p
- hsa-miR-185-3p
- hsa-miR-25-3p
- hsa-miR-29a-3p
- hsa-miR-29b-2-5p
- hsa-miR-29c-3p
- hsa-miR-30c-1-3p
- hsa-miR-30c-2-3p
- hsa-miR-3130-3p
- hsa-miR-3148
- hsa-miR-3173-3p
- hsa-miR-32-3p
- hsa-miR-363-3p
- hsa-miR-367-3p
- hsa-miR-4252
- hsa-miR-4280
- hsa-miR-4306
- hsa-miR-500a-3p
- hsa-miR-501-3p
- hsa-miR-502-3p
- hsa-miR-507
- hsa-miR-513b-5p
- hsa-miR-513c-5p
- hsa-miR-548d-3p
- hsa-miR-548o-3p
- hsa-miR-557
- hsa-miR-593-3p
- hsa-miR-767-3p
- hsa-miR-92a-1-5p
- hsa-miR-92b-3p
- hsa-miR-938
- hsa-miR-944
- hsa-miR-99a-3p

microRNA set: KLF2
